Organism: Homo sapiens
Source: DSigDB
Evidence: text mining of abstracts

Genes named with it (7):
- ALB (albumin): PMID 22791420, 20362519, 22040782, 24898333, 21624077, 20844835
- CSN2 (casein beta): PMID 22849882, 22849882, 22704381, 22916886, 22381008, 22381008
- CYLD (CYLD lysine 63 deubiquitinase): PMID 23201747, 20122726, 23218313, 21236433, 22510488
- F3 (coagulation factor III, tissue factor): PMID 22702438, 24389587, 21554362, 21346555, 21833443, 23160241
- F9 (coagulation factor IX): PMID 22904137, 24389587, 21554362, 23160241, 25033164, 24980142
- SARS2 (seryl-tRNA synthetase 2, mitochondrial): PMID 23474476, 25007614, 23149550, 24957728, 23806291
- SLC25A16 (solute carrier family 25 member 16): PMID 20823529, 23831382, 22232169, 23121941, 22915847, 21689997

Compound: Sodium citrate
